end stage renal disease
Drosophila melanogaster, Alliance of Genome Resources disease annotations

A chronic kidney disease is characterized by non-functioning kidneys, as the final stage in chronic kidney disease.

Identifier: DOID:783
Synonyms: chronic kidney failure; end stage kidney disease; end stage renal failure; ESRD; STAGE 5 CHRONIC KIDNEY DISEASE
Parent terms: is a chronic kidney disease
Evidence codes: IEA electronic annotation

Associated genes (147):
- Acat1 (Acetyl-CoA acetyltransferase 1): marker via orthology, IEA based on Acat1 (Rno)
- Acer (Angiotensin-converting enzyme-related): implicated via orthology, IEA based on ACE (Hsa), Ace (Rno); IEA based on ACE (Hsa)
- AdipoR (Adiponectin receptor): marker via orthology, IEA based on Adipor1 (Rno), Adipor2 (Rno)
- amd (alpha methyl dopa-resistant): marker via orthology, IEA based on Ddc (Rno)
- Ance (Angiotensin converting enzyme): implicated via orthology, IEA based on ACE (Hsa); IEA based on ACE (Hsa), Ace (Rno)
- Ance-2 (Ance-2): implicated via orthology, IEA based on ACE (Hsa)
- Ance-3 (Ance-3): implicated via orthology, IEA based on ACE (Hsa)
- Ance-4 (Ance-4): implicated via orthology, IEA based on ACE (Hsa)
- Ance-5 (Ance-5): implicated via orthology, IEA based on ACE (Hsa)
- arg (arginase): marker via orthology, IEA based on Arg2 (Rno)
- Atet (ABC transporter expressed in trachea): marker via orthology, IEA based on Abcg1 (Rno)
- Atg6 (Autophagy-related 6): marker via orthology, IEA based on Becn1 (Rno)
- Balat (Beta-alanine transporter): marker via orthology, IEA based on Slc22a2 (Rno)
- BNIP3 (BNIP3): marker via orthology, IEA based on Bnip3 (Rno)
- CarT (Carcinine transporter): marker via orthology, IEA based on Slc22a2 (Rno)
- Cat (Catalase): marker via orthology, IEA based on Cat (Rno)
- CatB (Catalase B): marker via orthology, IEA based on Cat (Rno)
- cd (cardinal): implicated via orthology, IEA based on MPO (Hsa)
- CG10163 (uncharacterized protein): marker via orthology, IEA based on Lpl (Rno)
- CG10211 (uncharacterized protein): implicated via orthology, IEA based on MPO (Hsa)
- CG10226 (uncharacterized protein): implicated via orthology, IEA based on Abcb1b (Rno)
- CG10345 (uncharacterized protein): marker via orthology, IEA based on Scarb1 (Rno)
- CG10486 (uncharacterized protein): marker via orthology, IEA based on Slc22a2 (Rno)
- CG13282 (uncharacterized protein): marker via orthology, IEA based on Lpl (Rno)
- CG14856 (uncharacterized protein): marker via orthology, IEA based on Slc22a2 (Rno)
- CG14857 (uncharacterized protein): marker via orthology, IEA based on Slc22a2 (Rno)
- CG17646 (uncharacterized protein): marker via orthology, IEA based on Abcg1 (Rno)
- CG17751 (uncharacterized protein): marker via orthology, IEA based on Slc22a2 (Rno)
- CG17752 (uncharacterized protein): marker via orthology, IEA based on Slc22a2 (Rno)
- CG18258 (uncharacterized protein): marker via orthology, IEA based on Lpl (Rno)
- CG18641 (uncharacterized protein): marker via orthology, IEA based on Lpl (Rno)
- CG18858 (uncharacterized protein): implicated via orthology, IEA based on Lcat (Rno)
- CG2736 (uncharacterized protein): marker via orthology, IEA based on Scarb1 (Rno)
- CG3164 (uncharacterized protein): marker via orthology, IEA based on Abcg1 (Rno)
- CG31683 (uncharacterized protein): implicated via orthology, IEA based on Lcat (Rno)
- CG31689 (uncharacterized protein): marker via orthology, IEA based on Abcg1 (Rno)
- CG31741 (uncharacterized protein): marker via orthology, IEA based on Scarb1 (Rno)
- CG31954 (uncharacterized protein): implicated via orthology, IEA based on KLK1 (Hsa)
- CG32091 (uncharacterized protein): marker via orthology, IEA based on Abcg1 (Rno)
- CG34355 (uncharacterized protein): marker via orthology, IEA based on THBD (Hsa)
- CG34448 (uncharacterized protein): implicated via orthology, IEA based on Lipc (Rno)
- CG3829 (uncharacterized protein): marker via orthology, IEA based on Scarb1 (Rno)
- CG4822 (uncharacterized protein): marker via orthology, IEA based on Abcg1 (Rno)
- CG5162 (uncharacterized protein): marker via orthology, IEA based on Lpl (Rno)
- CG5592 (uncharacterized protein): marker via orthology, IEA based on Slc22a2 (Rno)
- CG5665 (uncharacterized protein): marker via orthology, IEA based on Lpl (Rno)
- CG5853 (uncharacterized protein): marker via orthology, IEA based on Abcg1 (Rno)
- CG6126 (uncharacterized protein): marker via orthology, IEA based on Slc22a2 (Rno)
- CG6231 (uncharacterized protein): marker via orthology, IEA based on Slc22a2 (Rno)
- CG6431 (uncharacterized protein): marker via orthology, IEA based on Lpl (Rno)
- CG6788 (uncharacterized protein): implicated via orthology, IEA based on FGB (Hsa)
- CG7084 (uncharacterized protein): marker via orthology, IEA based on Slc22a2 (Rno)
- CG7227 (uncharacterized protein): marker via orthology, IEA based on Scarb1 (Rno)
- CG7333 (uncharacterized protein): marker via orthology, IEA based on Slc22a2 (Rno)
- CG7342 (uncharacterized protein): marker via orthology, IEA based on Slc22a2 (Rno)
- CG7560 (uncharacterized protein): implicated via orthology, IEA based on MTHFR (Hsa)
- CG8112 (uncharacterized protein): implicated via orthology, IEA based on Soat2 (Rno)
- CG8299 (uncharacterized protein): implicated via orthology, IEA based on KLK1 (Hsa)
- CG9593 (uncharacterized protein): implicated via orthology, IEA based on FGB (Hsa)
- CG9663 (uncharacterized protein): marker via orthology, IEA based on Abcg1 (Rno)
- CG9701 (uncharacterized protein): marker via orthology, IEA based on KL (Hsa), Kl (Rno)
- chico (chico): implicated via orthology, IEA based on Irs1 (Rno)
- cindr (CIN85 and CD2AP related): implicated via orthology, IEA based on Cd2ap (Mmu)
- Col4a1 (Collagen type IV alpha 1): implicated via orthology, IEA based on COL4A4 (Hsa)
- crq (croquemort): marker via orthology, IEA based on Scarb1 (Rno)
- Cyp18a1 (Cytochrome P450 18a1): implicated via orthology, IEA based on CYP2C8 (Hsa) | marker via orthology, IEA based on Cyp2c11 (Rno)
- Cyp303a1 (Cytochrome P450 303a1): marker via orthology, IEA based on Cyp2c11 (Rno) | implicated via orthology, IEA based on CYP2C8 (Hsa)
- Cyp304a1 (Cytochrome P450 304a1): implicated via orthology, IEA based on CYP2C8 (Hsa) | marker via orthology, IEA based on Cyp2c11 (Rno)
- Cyp305a1 (Cytochrome P450 305a1): marker via orthology, IEA based on Cyp2c11 (Rno) | implicated via orthology, IEA based on CYP2C8 (Hsa)
- Cyp6a14 (Cytochrome P450 6a14): marker via orthology, IEA based on Cyp3a2 (Rno)
- Cyp6a16 (Cytochrome P450 6a16): marker via orthology, IEA based on Cyp3a2 (Rno)
- Cyp6a17 (Cytochrome P450 6a17): marker via orthology, IEA based on Cyp3a2 (Rno)
- Cyp6a19 (Cytochrome P450 6a19): marker via orthology, IEA based on Cyp3a2 (Rno)
- Cyp6a20 (Cytochrome P450 6a20): marker via orthology, IEA based on Cyp3a2 (Rno)
- Cyp6a21 (Cytochrome P450 6a21): marker via orthology, IEA based on Cyp3a2 (Rno)
- Cyp6a22 (Cytochrome P450 6a22): marker via orthology, IEA based on Cyp3a2 (Rno)
- Cyp6a23 (Cytochrome P450 6a23): marker via orthology, IEA based on Cyp3a2 (Rno)
- Cyp6a8 (Cytochrome P450 6a8): marker via orthology, IEA based on Cyp3a2 (Rno)
- Cyp6a9 (Cytochrome P450 6a9): marker via orthology, IEA based on Cyp3a2 (Rno)
- Cyp6d4 (Cytochrome P450 6d4): marker via orthology, IEA based on Cyp3a2 (Rno)
- Cyp6d5 (Cytochrome P450 6d5): marker via orthology, IEA based on Cyp3a2 (Rno)
- Cyp6g1 (Cytochrome P450 6g1): marker via orthology, IEA based on Cyp3a2 (Rno)
- Cyp6w1 (Cytochrome P450 6w1): marker via orthology, IEA based on Cyp3a2 (Rno)
- Cyp9b1 (Cytochrome P450 9b1): marker via orthology, IEA based on Cyp3a2 (Rno)
- Cyp9b2 (Cytochrome P450 9b2): marker via orthology, IEA based on Cyp3a2 (Rno)
- Cyp9c1 (Cytochrome P450 9c1): marker via orthology, IEA based on Cyp3a2 (Rno)
- Cyp9f2 (Cytochrome P450 9f2): marker via orthology, IEA based on Cyp3a2 (Rno)
- Cyp9f3 (Cytochrome P450 9f3): marker via orthology, IEA based on Cyp3a2 (Rno)
- Cyp9h1 (Cytochrome P450 9h1): marker via orthology, IEA based on Cyp3a2 (Rno)
- cysu (Curly Su): implicated via orthology, IEA based on MPO (Hsa)
- Ddc (Dopa decarboxylase): marker via orthology, IEA based on Ddc (Rno)
- Dif (Dorsal-related immunity factor): marker via orthology, IEA based on Rela (Rno)
- dl (dorsal): marker via orthology, IEA based on Rela (Rno)
- Dop1R1 (Dopamine 1-like receptor 1): implicated via orthology, IEA based on Drd1 (Rno)
- Dop2R (Dopamine 2-like receptor): implicated via orthology, IEA based on DRD2 (Hsa)
- dsb (debris buster): marker via orthology, IEA based on Scarb1 (Rno)
- emp (epithelial membrane protein): marker via orthology, IEA based on Scarb1 (Rno)
- Glo1 (Glyoxalase 1): implicated via orthology, IEA based on GLO1 (Hsa)
- GstT1 (Glutathione S transferase T1): implicated via orthology, IEA based on GSTT1 (Hsa)
- GstT2 (Glutathione S transferase T2): implicated via orthology, IEA based on GSTT1 (Hsa)
- GstT3 (Glutathione S transferase T3): implicated via orthology, IEA based on GSTT1 (Hsa)
- GstT4 (Glutathione S transferase T4): implicated via orthology, IEA based on GSTT1 (Hsa)
- hbs (hibris): marker via orthology, IEA based on Nphs1 (Rno)
- HLH54F (HLH54F): implicated via orthology, IEA based on MSC (Hsa)
- Hmgcr (HMG Coenzyme A reductase): implicated via orthology, IEA based on Hmgcr (Rno)
- if (inflated): implicated via orthology, IEA based on ITGA8 (Hsa)
- Keap1 (Keap1): marker via orthology, IEA based on Keap1 (Rno)
- knk (knickkopf): marker via orthology, IEA based on THBD (Hsa)
- ldd (lipid droplet defective): marker via orthology, IEA based on Abca1 (Rno)
- lectin-21Cb (lectin-21Cb): marker via orthology, IEA based on Olr1 (Rno)
- lectin-29Ca (lectin-29Ca): marker via orthology, IEA based on Olr1 (Rno)
- Lpin (Lipin): marker via orthology, IEA based on Lpin1 (Rno)
- Mdr49 (Multi drug resistance 49): implicated via orthology, IEA based on Abcb1b (Rno)
- Mdr50 (Multi drug resistance 50): implicated via orthology, IEA based on Abcb1b (Rno)
- Mdr65 (Multi drug resistance 65): implicated via orthology, IEA based on Abcb1b (Rno)
- mfas (midline fasciclin): marker via orthology, IEA based on Postn (Rno)
- mgl (Megalin): marker via orthology, IEA based on Lrp2 (Rno)
- Mondo (mondo): marker via orthology, IEA based on Mlxipl (Rno)
- MRP (Multidrug-Resistance like Protein 1): implicated via orthology, IEA based on Abcc2 (Rno) | marker via orthology, IEA based on Abcc3 (Rno)
- mTor (mechanistic Target of rapamycin): implicated via orthology, IEA based on Mtor (Rno)
- mys (myospheroid): implicated via orthology, IEA based on ITGB3 (Hsa)
- Nhe2 (Na[+]/H[+] hydrogen exchanger 2): implicated via orthology, IEA based on SLC9A5 (Hsa)
- ninaD (neither inactivation nor afterpotential D): marker via orthology, IEA based on Scarb1 (Rno)
- Non1 (Novel nucleolar protein 1): implicated via orthology, IEA based on Gtpbp4 (Rno)
- Nos (Nitric oxide synthase): marker via orthology, IEA based on Nos1 (Rno), Nos3 (Rno) | implicated via orthology, IEA based on NOS3 (Hsa); IEA based on Nos1 (Rno)
- Octbeta2R (Octopamine beta2 receptor): implicated via orthology, IEA based on ADRB2 (Hsa)
- Octbeta3R (Octopamine beta3 receptor): implicated via orthology, IEA based on ADRB2 (Hsa)
- Orct (Organic cation transporter): marker via orthology, IEA based on Slc22a2 (Rno)
- Orct2 (Organic cation transporter 2): marker via orthology, IEA based on Slc22a2 (Rno)
- pes (peste): marker via orthology, IEA based on Scarb1 (Rno)
- phtm (phantom): marker via orthology, IEA based on Cyp2c11 (Rno)
- Pxt (Peroxinectin-like): implicated via orthology, IEA based on MPO (Hsa)
- rgn (regeneration): marker via orthology, IEA based on Olr1 (Rno)
- santa-maria (scavenger receptor acting in neural tissue and majority of rhodopsin is absent): marker via orthology, IEA based on Scarb1 (Rno)
- SCAP (SREBP cleavage activating protein): marker via orthology, IEA based on Scap (Rno)
- sns (sticks and stones): marker via orthology, IEA based on Nphs1 (Rno)
- Spn28Dc (Serpin 28Dc): implicated via orthology, IEA based on Serpine1 (Rno)
- spo (spook): marker via orthology, IEA based on Cyp1a1 (Rno) | implicated via orthology, IEA based on CYP1A1 (Hsa)
- spok (spookier): implicated via orthology, IEA based on CYP1A1 (Hsa) | marker via orthology, IEA based on Cyp1a1 (Rno)
- SREBP (Sterol regulatory element binding protein): marker via orthology, IEA based on Srebf2 (Rno)
- Tehao (tehao): marker via orthology, IEA based on TLR2 (Hsa), TLR4 (Hsa)
- Tl (Toll): marker via orthology, IEA based on TLR2 (Hsa), TLR4 (Hsa)
- tna (tonalli): implicated via orthology, IEA based on ZMIZ1 (Hsa)
- Toll-9 (Toll-9): marker via orthology, IEA based on TLR2 (Hsa)
- Try29F (Trypsin 29F): implicated via orthology, IEA based on KLK1 (Hsa)
- whd (withered): marker via orthology, IEA based on Cpt1a (Rno)
- zip (zipper): implicated via orthology, IEA based on MYH9 (Hsa)
